post-anal tail morphogenesis
Homo sapiens, Gene Ontology annotations

The process in which a post-anal tail is generated and organized. A post-anal tail is a muscular region of the body that extends posterior to the anus. The post-anal tail may aid locomotion and balance.

Identifier: GO:0036342
Parent terms: is a anatomical structure morphogenesis
Aspect: biological process
Evidence codes: IEA electronic annotation

Genes annotated directly (2):
- NPR2 (natriuretic peptide receptor 2): involved in, IEA
- PRICKLE1 (prickle planar cell polarity protein 1): involved in, IEA
